Myeloid inhibitory C-type lectin-like receptor (CD371)
Therapeutic Target Database, clinical trial target

Gene: CLEC12A
Synonyms: MICL; Dendritic cell-associated lectin 2; DCAL2; DCAL-2; CLL1; CLL-1; C-type lectin-like molecule 1; C-type lectin domain family 12 member A
Function: Cell surface receptor that modulates signaling cascades and mediates tyrosine phosphorylation of target MAP kinases.

Drugs by highest clinical status
Phase 2/3: CLL1 CAR-T Cell (car-t-cell-therapy(dual specific)); CD123/CLL1 CAR-T Cells (car-t-cell-therapy(dual specific))
Phase 1/2: CLL1-specific gene-engineered T cells (car-t-cell-therapy); CAR-T cells targeting CLL1 (car-t-cell-therapy)
Phase 1: KITE-222; CLT030; Tepoditamab; CLL1-CD33 cCART cell therapy
Preclinical: UCART-CLL1
